FHF complex
Macaca mulatta, Gene Ontology annotations

A protein complex that is composed of AKTIP/FTS, FAM160A2/p107FHIP, and one or more members of the Hook family of proteins, HOOK1, HOOK2, and HOOK3. The complex is thought to promote vesicle trafficking and/or fusion, and associates with the homotypic vesicular sorting complex (the HOPS complex).

Identifier: GO:0070695
Parent terms: is a protein-containing complex; part of cytoplasm
Aspect: cellular component
Evidence codes: IBA biological aspect of ancestor; IEA electronic annotation

Genes annotated directly (1):
- FHIP1B (FHF complex subunit HOOK interacting protein 1B): part of, IEA; IBA

Genes annotated directly: part of, IEA (4):
- AKTIP (AKT interacting protein)
- HOOK1 (hook microtubule tethering protein 1)
- HOOK2 (hook microtubule tethering protein 2)
- HOOK3 (hook microtubule tethering protein 3)
